Organism: Mus musculus
Source: Enrichr library MGI Mammalian Phenotype Level 4 2024
Set type: genes associated with a phenotype
Resource: http://www.informatics.jax.org/

Genes (16):
MORC2, Aldh1a2, Hoxa3, Foxn1, Tbx1, Vegfa, Pole4, Psmb10, Six1, Mmp15, Chrd, Kat6a, Eya1, Psph, Foxi3, Pax9

Set: Athymia MP:0000705
